Relations of Homo sapiens CD28 in curated interaction databases, through Pathway Commons

CD28 interacts with CD247 (HPRD) [PMID 8760790]; CD4 (HPRD) [PMID 7539755]; CD80 (BIND/IntAct/DIP/BioGRID/HPRD) [PMID 1847722, 2164219, 7545666, 7964482, 15610849, 21982860]; CD86 (IntAct/DIP/HPRD) [PMID 11021528, 21931534, 27708164]; DOK1 (BioGRID) [PMID 9620604]; DUSP14 (BioGRID/HPRD) [PMID 11123293]; EFNB2 (BioGRID) [PMID 33961781]; GRAP2 (BIND/IntAct/BioGRID/HPRD) [PMID 10820259, 24475931, 27927989]; GRB2 (BIND/IntAct/BioGRID/HPRD) [PMID 7584133, 7737275, 8576157, 9694876, 24475931, 27927989]; HBA1 (BioGRID) [PMID 33961781]; HBA2 (BioGRID) [PMID 33961781]; IL12A (HPRD) [PMID 7516408]; ITK (HPRD) [PMID 10586033]; LCK (HPRD) [PMID 10430626]; LGALS1 (BioGRID) [PMID 33961781]; LRRC23 (HPRD) [PMID 7523532]; NSF (BIND/HPRD) [PMID 11680900]; OR56B4 (BioGRID) [PMID 33961781]; PIK3CA (BioGRID) [PMID 9915850]; PIK3CG (HPRD) [PMID 9915850]; PIK3R1 (IntAct/BioGRID/HPRD) [PMID 7509360, 7568038, 7584133, 7807015, 7957566, 8146197 and 13 more]; PIK3R2 (BIND/BioGRID/HPRD) [PMID 7509360, 8146197, 8183372, 19190244]; PLCG1 (HPRD) [PMID 8386518]; PLXDC2 (BioGRID) [PMID 33961781]; PRKCQ (IntAct) [PMID 21964608].
CD28 interacts with PTPRC (HPRD) [PMID 1355979]; SFN (IntAct) [PMID 36931259]; TMEM192 (BioGRID) [PMID 33961781]; VAV1 (BioGRID) [PMID 9620604]; YWHAE (BioGRID) [PMID 33961781]; YWHAZ (BioGRID) [PMID 33961781].
CD28 is in a complex with NCL (CORUM) [PMID 12324461].